ZNF33B (zinc finger protein 33B)
Homo sapiens, ChEA3 tissue library, innate immunity

Content: genes co-expressed with the factor in samples of this tissue

Co-expressed genes (300):
ZSCAN12, PGBD1, KB-1027C11.4, CTD-2207O23.12, ADAMTS6, BCO1, ZDHHC23, RP11-93I21.2, CFAP100, FAM218A, ZMYM1, PSMD10P1, HSD11B1L, RP13-1056D16.2, CEACAMP3, RP11-156G14.6, FAM27D1, RP11-201O14.1, IGHV3-20, OR1E1, PABPC1P6, PABPC1P8, RP11-1217F2.22, CTD-2350C19.5, PABPC1P13,
ADH1C, PABPC1P12, CTC-352P4.1, UBTFL5, AC093166.2, CTD-2611O12.6, OR4C9P, RP11-10F11.3, PABPC1P9, CTD-3018O17.5, AC002310.10, AL355480.1, RP11-395P16.1, RP11-241F15.1, CRYBA1, GLYATL1P2, RP11-737O24.3, PLIN1, DSG1, AC233755.2, RP11-314N13.10, EEF1DP1, IGKV3-11, RPL23AP75, ACSM1,
UBTFL1, SYNE2, MTND5P19, RP11-161H23.8, PCNAP3, RBM11, RP11-674I16.2, CFL1P5, C12orf42, ZBTB24, IGKJ3, XXBAC-B33L19.15, LRRC37A11P, NRAP, CTD-2192J16.17, PSMC1P5, IGKJ5, RP11-822E23.6, FDPSP8, SETP10, ZNF862, RMDN1, ARL9, MTND5P9, HSPE1P27,
LLNLR-285B5.1, ELK4, ACSM3, NRIP2, GLRA1, PABPC1L2A, TLL2, ZNF599, RPS3AP44, RPL39P36, CTD-2616J11.11, AC009961.5, RNPS1P1, RP11-159F24.2, TBC1D29P, CACNA1I, ARID2, IGKV3D-11, RP11-648O15.1, IGKJ4, DDX6P2, DMRT1, STIM1, ZNF566, RP1,
RPSAP76, TTC21A, COA1, RGN, RP11-61D1.3, MARK2P4, AC011330.5, TGIF2, RPL9P3, IGHV3-43, OAZ3, STX16-NPEPL1, WNT7B, DUX4L45, AC004381.8, AL132640.1, LARGE1, ARHGAP42P5, ZNF136, SMIM10, MDH1B, FBXO5, CCDC32, TRIM61, CLDND2,
TENT5C, OR7A17, ABCB1, RP11-15B24.5, EGFEM1P, IGHEP2, ACTL11P, PACRGL, NBAS, AP4M1, ZMAT1, ERCC5, RP11-371E8.4, GALNTL5, ICA1L, LYRM2, TBC1D26, IGHJ4, CTA-313A17.2, IGKJ1, S1PR1, GLRA3, ELP1, FAM27E3, SUGP1,
DUX4L31, NCOA6, C4BPA, ZBTB37, SSBP2, TFAP2E, BBIP1, DIPK2B, RP11-278C7.1, RP1-283E3.4, APPBP2, CNGA1, LIPE, BUD13, ZNF470, CRYZL1, C9orf78, ENPP7P8, PRKD1, MTND5P35, ANGPT2, FAM86C1P, ZNF549, PLA2G4D, OFCC1,
ALG1L1P, RP11-16E23.4, PPT2, GALNT15, FAM169A, GLYATL1, GEMIN8, SMCHD1, CRIPTO, SLC38A1, TM9SF1, PXMP2, ZNF626, MAPDA, ZNF408, TBC1D3B, RPP40, HMGB1P3, ST3GAL3, GRAPL, SGO1, GNAL, SCTR, ELF3, NUDT21,
NTRK1, GTF2H2C_2, RIPPLY3, RP11-34P1.1, CDAN1, RPS2P45, SIAH3, KASH5, MYPN, PLEKHG7, HID1, IGKJ2, SUCLG2P4, RPL18AP15, ZNF275, SCLT1, RTKN2, RHOJ, CD160, AC129492.1, PREP, IGHM, AGGF1P8, CEACAM5, NXPE3,
SLC7A13, MPPED2, AL353662.1, DNAH14, CACNA1G, RP11-452D2.2, RBBP4, ATP8A2, SULT1E1, VSNL1, PTAR1, RP11-163E9.1, DNAH10OS, SLC30A10, TTPAL, ZNF678, AC009060.2, LGI1, FOXI3, NHLRC2, HNF4A, CNKSR2, PTCD3, RBL2, RPUSD4,
CHMP1B2P, SCUBE2, CLNS1A, ZNF778, CALN1, MUM1, CEP104, LDHAL6A, FXYD3, RIMKLA, PAEP, AMER3, SHQ1, PRKCZ, RP11-104G3.2, NOL9, RP11-729L2.2, SLC34A2, UBA5, RBM15, BRWD1, LAMA1, DYDC1, SUN1, AC136289.1,
FGD3, CLDN12, RFC1, CCDC38, GPX7, ZFX, TUNAR, IGKV3OR2-268, HUNK, KIF27, BRD9, EVA1C, CCDC198, SLC35A2, C8orf44, RP11-694O4.1, FER1L5, PAX5, GS1-124K5.2, HEATR4, EGFL8, RP11-333E13.4, CCDC191, NIM1K, HMGB1P39
